GO term: receptor guanylyl cyclase signaling pathway
Species: Mus musculus
Database: Gene Ontology annotations
Description: The series of molecular signals initiated by an extracellular ligand binding to a receptor on the surface of the target cell where the receptor possesses guanylyl cyclase activity, and converts GTP to cGMP upon activation, and ending with the regulation of a downstream cellular process, e.g. transcription.
Identifier: GO:0007168
Synonyms: receptor guanylate cyclase signaling pathway; receptor guanylyl cyclase signalling pathway
Parent terms: is a enzyme-linked receptor protein signaling pathway
Aspect: biological process
Evidence codes: IBA biological aspect of ancestor; IDA direct assay; IEA electronic annotation; IMP mutant phenotype; ISO sequence orthology; ISS sequence or structural similarity; TAS traceable author statement

Genes annotated directly (9):
- Gkap1 (G kinase anchoring protein 1): acts upstream of or within, TAS PMID:10671526 | involved in, IDA PMID:10671526
- Gng7 (guanine nucleotide binding protein (G protein), gamma 7): acts upstream of or within, IMP PMID:12488442
- Gucy2d (guanylate cyclase 2d): involved in, ISS; IBA; ISO
- Nppa (natriuretic peptide type A): acts upstream of or within, ISO | involved in, ISS; IBA; IEA; ISO
- Nppb (natriuretic peptide type B): involved in, ISS; IBA; ISO
- Nppc (natriuretic peptide type C): acts upstream of or within, ISO | involved in, ISS; IBA; IEA; ISO
- Npr1 (natriuretic peptide receptor 1): involved in, IBA; ISO; IEA
- Npr2 (natriuretic peptide receptor 2): involved in, ISS; IBA; IEA; ISO
- Prkg1 (protein kinase, cGMP-dependent, type I): involved in, IDA PMID:10671526

Genes annotated directly: involved in, IBA (4):
- Gucy2c (guanylate cyclase 2c)
- Gucy2e (guanylate cyclase 2e)
- Gucy2f (guanylate cyclase 2f)
- Gucy2g (guanylate cyclase 2g)
